Organism: Homo sapiens
Source: Human Protein Atlas

Genes (201):
- ACKR1: (group enriched, 5.8 nTPM)
- ACSL5: (cancer enhanced, 97.2 nTPM)
- ACTR10: (cancer enriched, 55.7 nTPM)
- ADAMTS12: (cancer enhanced, 70.1 nTPM)
- AKR1C4: (group enriched, 4.1 nTPM)
- ANKRD22 (ankyrin repeat domain 22): (cancer enhanced, 13.4 nTPM)
- ANKUB1: (cancer enhanced, 1.6 nTPM)
- APOBEC3G: (cancer enhanced, 57.4 nTPM)
- AQP1: (cancer enhanced, 50.3 nTPM)
- AQP2 (aquaporin 2): (cancer enhanced, 1.1 nTPM)
- AQP5: (cancer enhanced, 57.1 nTPM)
- AREG: (cancer enhanced, 543.3 nTPM)
- ARMC3: (cancer enhanced, 2.7 nTPM)
- ASB5: (group enriched, 16.0 nTPM)
- BCL2L14: (cancer enhanced, 18.8 nTPM)
- BCL2L15 (BCL2 like 15): (group enriched, 13.6 nTPM)
- BIK: (cancer enhanced, 57.5 nTPM)
- C4BPB: (cancer enhanced, 39.5 nTPM)
- C6orf132: (cancer enhanced, 95.2 nTPM)
- CACNG7: (group enriched, 18.4 nTPM)
- CADM3: (cancer enhanced, 55.7 nTPM)
- CALB2: (cancer enhanced, 31.5 nTPM)
- CAPN8: (cancer enhanced, 30.1 nTPM)
- CATIP: (cancer enhanced, 1.4 nTPM)
- CCDC152: (cancer enhanced, 8.7 nTPM)
- CCDC198: (cancer enhanced, 9.6 nTPM)
- CDH16: (cancer enhanced, 15.9 nTPM)
- CDH17: (group enriched, 61.7 nTPM)
- CDX1: (group enriched, 25.3 nTPM)
- CEMP1 (cementum protein 1): (cancer enhanced, 2.6 nTPM)
- CFAP276: (cancer enhanced, 1.7 nTPM)
- CFAP299: (cancer enhanced, 2.3 nTPM)
- CFAP45: (cancer enhanced, 7.3 nTPM)
- CFAP73: (cancer enhanced, 4.1 nTPM)
- CFAP90: (cancer enhanced, 1.8 nTPM)
- CHI3L1: (group enriched, 271.9 nTPM)
- CHP2: (cancer enhanced, 8.6 nTPM)
- CHST4: (cancer enhanced, 13.1 nTPM)
- CIMAP3: (group enriched, 8.4 nTPM)
- CIMIP5: (cancer enhanced, 1.7 nTPM)
- CLDN2: (cancer enhanced, 127.7 nTPM)
- COL20A1: (cancer enhanced, 1.4 nTPM)
- COX7B2: (cancer enhanced, 15.3 nTPM)
- CSF2: (cancer enhanced, 27.2 nTPM)
- CST6: (cancer enhanced, 203.3 nTPM)
- DCAF4L2: (cancer enhanced, 5.3 nTPM)
- DCAF8L2: (cancer enhanced, 1.5 nTPM)
- DCUN1D5: (cancer enhanced, 66.5 nTPM)
- DEFB103A: (cancer enhanced, 2.0 nTPM)
- DNAI7: (cancer enhanced, 4.2 nTPM)
- DNALI1: (cancer enhanced, 8.1 nTPM)
- DRC1: (cancer enhanced, 2.9 nTPM)
- DRC7 (dynein regulatory complex subunit 7): (cancer enhanced, 2.0 nTPM)
- DUSP14: (group enriched, 40.2 nTPM)
- DUSP16: (cancer enhanced, 49.6 nTPM)
- EFHB: (cancer enhanced, 2.7 nTPM)
- EFHC2: (cancer enhanced, 1.2 nTPM)
- ELF5: (group enriched, 18.5 nTPM)
- ENSG00000249590: (cancer enhanced, 1.2 nTPM)
- ENSG00000259132: (cancer enhanced, 7.0 nTPM)
- ENSG00000265303: (cancer enriched, 11.6 nTPM)
- ENSG00000288681: (cancer enriched, 7.9 nTPM)
- ENTREP2: (cancer enhanced, 2.1 nTPM)
- EPHX3: (cancer enhanced, 5.7 nTPM)
- EREG: (cancer enhanced, 126.8 nTPM)
- ERN2: (group enriched, 13.3 nTPM)
- ERP27: (cancer enhanced, 23.7 nTPM)
- ETFRF1: (cancer enhanced, 107.2 nTPM)
- F2RL1: (cancer enhanced, 184.1 nTPM)
- FABP1 (fatty acid binding protein 1): (cancer enhanced, 408.0 nTPM)
- FABP2: (group enriched, 2.0 nTPM)
- FAM161B: (cancer enhanced, 19.9 nTPM)
- FAM81B: (cancer enhanced, 2.3 nTPM)
- FMR1NB: (group enriched, 41.4 nTPM)
- FNDC1: (cancer enhanced, 12.8 nTPM)
- FOXA3: (cancer enhanced, 12.6 nTPM)
- FOXJ1: (cancer enhanced, 41.4 nTPM)
- FOXQ1: (cancer enhanced, 53.8 nTPM)
- FOXS1: (cancer enhanced, 9.8 nTPM)
- GAS6: (cancer enhanced, 260.5 nTPM)
- GDPD4: (cancer enhanced, 1.1 nTPM)
- GIPC2: (group enriched, 6.6 nTPM)
- GOLT1A: (cancer enhanced, 36.4 nTPM)
- GPA33 (glycoprotein A33): (cancer enhanced, 34.1 nTPM)
- GPC6: (cancer enhanced, 39.0 nTPM)
- GPR35: (cancer enhanced, 32.8 nTPM)
- GPR55: (cancer enhanced, 4.9 nTPM)
- GUCY2C: (group enriched, 10.5 nTPM)
- HAPLN1 (hyaluronan and proteoglycan link protein 1): (cancer enhanced, 45.0 nTPM)
- HKDC1 (hexokinase domain containing 1): (cancer enhanced, 68.7 nTPM)
- HLA-DMA: (cancer enhanced, 11.7 nTPM)
- HMGCS2: (cancer enhanced, 41.6 nTPM)
- HNF4A: (group enriched, 19.2 nTPM)
- HSPB3: (cancer enriched, 34.2 nTPM)
- HTR2A: (cancer enhanced, 2.6 nTPM)
- IL37: (cancer enhanced, 5.5 nTPM)
- ISX: (group enriched, 11.0 nTPM)
- ITGA11: (cancer enhanced, 34.8 nTPM)
- KLK5 (kallikrein related peptidase 5): (cancer enhanced, 132.4 nTPM)
- KLK6: (cancer enhanced, 650.6 nTPM)
- KLK7: (group enriched, 63.9 nTPM)
- KRAS: (cancer enhanced, 225.6 nTPM)
- KRT20: (cancer enhanced, 41.5 nTPM)
- KRT23: (cancer enhanced, 11.5 nTPM)
- LCN2: (cancer enhanced, 2754.0 nTPM)
- LEMD1: (cancer enhanced, 18.4 nTPM)
- LGALS7B: (cancer enhanced, 5.3 nTPM)
- LGR6: (cancer enhanced, 6.9 nTPM)
- LHX8: (cancer enhanced, 5.1 nTPM)
- LRP6: (cancer enriched, 56.2 nTPM)
- MANSC1: (cancer enriched, 134.6 nTPM)
- MGAM2: (cancer enhanced, 16.4 nTPM)
- MILR1: (cancer enhanced, 35.9 nTPM)
- MMP24: (cancer enhanced, 30.5 nTPM)
- MMP7: (cancer enhanced, 627.7 nTPM)
- MORN5: (cancer enhanced, 1.1 nTPM)
- MRNIP (MRN complex interacting protein): (cancer enriched, 23.0 nTPM)
- MT1G: (cancer enhanced, 163.9 nTPM)
- MT1M: (cancer enhanced, 25.3 nTPM)
- MUC17: (group enriched, 3.3 nTPM)
- MUC5AC: (cancer enhanced, 27.8 nTPM)
- MYL9: (cancer enhanced, 498.8 nTPM)
- MYO1A: (cancer enhanced, 10.6 nTPM)
- MYZAP: (cancer enhanced, 15.3 nTPM)
- NANOS1: (cancer enhanced, 26.5 nTPM)
- NCMAP: (cancer enhanced, 2.8 nTPM)
- NOXO1 (NADPH oxidase organizer 1): (group enriched, 8.5 nTPM)
- NPB: (cancer enhanced, 2.9 nTPM)
- NPSR1: (group enriched, 5.5 nTPM)
- NPY4R: (cancer enriched, 10.5 nTPM)
- ODAD1 (outer dynein arm docking complex subunit 1): (cancer enhanced, 2.7 nTPM)
- OSR1: (cancer enhanced, 9.9 nTPM)
- PADI1: (group enriched, 14.6 nTPM)
- PHGR1: (cancer enhanced, 203.2 nTPM)
- PIGR (polymeric immunoglobulin receptor): (group enriched, 29.7 nTPM)
- PKHD1: (cancer enhanced, 2.1 nTPM)
- PLD5: (cancer enhanced, 5.9 nTPM)
- PLEKHS1 (pleckstrin homology domain containing S1): (cancer enhanced, 14.3 nTPM)
- PODNL1 (podocan like 1): (cancer enhanced, 7.8 nTPM)
- PPP1R1B: (group enriched, 113.4 nTPM)
- PRDM16 (PR/SET domain 16): (cancer enhanced, 4.6 nTPM)
- PRR29: (cancer enhanced, 2.0 nTPM)
- PRSS22: (cancer enhanced, 24.6 nTPM)
- PRSS33 (serine protease 33): (cancer enhanced, 3.2 nTPM)
- PTGDS: (cancer enhanced, 82.1 nTPM)
- RAB6D: (cancer enhanced, 1.1 nTPM)
- RARRES1: (group enriched, 62.0 nTPM)
- RASSF10: (cancer enhanced, 11.6 nTPM)
- RBMY1A1: (cancer enhanced, 3.1 nTPM)
- RIMS1: (cancer enhanced, 2.6 nTPM)
- RLBP1: (group enriched, 10.4 nTPM)
- RNASE1: (cancer enhanced, 78.8 nTPM)
- RNASE7: (cancer enhanced, 4.3 nTPM)
- RND1: (cancer enhanced, 19.3 nTPM)
- RNF17: (cancer enhanced, 1.6 nTPM)
- RNF43: (cancer enhanced, 45.8 nTPM)
- ROS1: (cancer enhanced, 5.6 nTPM)
- RSPO3: (cancer enhanced, 7.4 nTPM)
- SAA2-SAA4: (cancer enhanced, 5.4 nTPM)
- SAA4: (cancer enhanced, 4.4 nTPM)
- SDR16C5: (cancer enhanced, 15.5 nTPM)
- SERPINA3: (cancer enhanced, 142.2 nTPM)
- SERPINA4: (group enriched, 2.3 nTPM)
- SFTA2: (cancer enhanced, 4.1 nTPM)
- SLC13A5: (group enriched, 2.9 nTPM)
- SLC22A3: (cancer enhanced, 27.8 nTPM)
- SLC24A3: (group enriched, 6.2 nTPM)
- SLC26A9: (cancer enhanced, 3.5 nTPM)
- SLC28A3 (solute carrier family 28 member 3): (cancer enhanced, 2.5 nTPM)
- SLC5A1: (group enriched, 3.3 nTPM)
- SLC6A20: (group enriched, 4.1 nTPM)
- SLCO1B3: (cancer enhanced, 53.7 nTPM)
- SLCO1B3-SLCO1B7: (cancer enhanced, 3.7 nTPM)
- SPANXD: (group enriched, 65.2 nTPM)
- SPATA22: (cancer enhanced, 2.2 nTPM)
- SPATA31G1: (cancer enhanced, 6.6 nTPM)
- SPINK1: (cancer enhanced, 210.0 nTPM)
- ST6GALNAC5: (cancer enhanced, 4.1 nTPM)
- STPG4: (cancer enhanced, 1.8 nTPM)
- STYXL2 (serine/threonine/tyrosine interacting like 2): (group enriched, 26.1 nTPM)
- SUN3: (cancer enhanced, 2.0 nTPM)
- TAGLN: (cancer enhanced, 653.2 nTPM)
- TCN1: (cancer enhanced, 62.4 nTPM)
- TENM2: (cancer enhanced, 25.6 nTPM)
- TESC: (cancer enhanced, 88.8 nTPM)
- TIPE3: (cancer enhanced, 7.3 nTPM)
- TM4SF4: (group enriched, 68.8 nTPM)
- TMC5: (cancer enhanced, 32.0 nTPM)
- TMEM238L: (group enriched, 2.7 nTPM)
- TRAV39: (group enriched, 2.3 nTPM)
- TRIM15: (cancer enhanced, 3.8 nTPM)
- TRIM31: (cancer enhanced, 6.7 nTPM)
- UBD (ubiquitin like modifier D): (cancer enhanced, 22.4 nTPM)
- UGT1A10: (cancer enhanced, 81.8 nTPM)
- UGT1A8: (group enriched, 8.9 nTPM)
- UTP6: (cancer enhanced, 59.2 nTPM)
- VCX: (cancer enhanced, 19.5 nTPM)
- VIL1: (group enriched, 128.5 nTPM)
- VWA1: (cancer enhanced, 115.4 nTPM)
- VWA3A: (cancer enriched, 2.5 nTPM)
- ZBBX: (cancer enhanced, 1.3 nTPM)

Gene class: Elevated expression in Bile duct cancer (cell line group)
